Compound: MERIMEPODIB
Species: Homo sapiens
Database: Probes & Drugs

Targets (4):
- EGFR (epidermal growth factor receptor): inhibitor
- ERBB2 (erb-b2 receptor tyrosine kinase 2): inhibitor
- IMPDH1 (inosine monophosphate dehydrogenase 1): biochemical pActivity 8.15
- IMPDH2 (inosine monophosphate dehydrogenase 2): biochemical pActivity 8.15
